# holoprosencephaly 11

Organism: Homo sapiens
Source: Rat Genome Database disease ontology annotations
Evidence codes: IAGP association of genotype and phenotype; ISS sequence or structural similarity

A holoprosencephaly that has material basis in heterozygous mutation in the CDON gene on chromosome 11q24.

Genes annotated directly (1):
- CDON (cell adhesion associated, oncogene regulated): IAGP from ClinVar; IAGP from OMIM; IAGP from ClinVar PMID:16199547; 5 more

Identifier: DOID:0110877
Synonyms: CDON-RELATED CONDITION; HPE11
Parent terms: is a autosomal dominant disease; is a holoprosencephaly
